# subacute delirium

Organism: Rattus norvegicus
Source: Rat Genome Database disease ontology annotations
Evidence codes: IEP expression pattern; ISO sequence orthology

A disorder characterized by CONFUSION; inattentiveness; disorientation; ILLUSIONS; HALLUCINATIONS; agitation; and in some instances autonomic nervous system overactivity. It may result from toxic/metabolic conditions or structural brain lesions. (From Adams et al., Principles of Neurology, 6th ed, pp411-2)

Genes annotated directly (3):
- Ache (acetylcholinesterase): disease progression, ISO PMID:8043620
- Htr1a (5-hydroxytryptamine receptor 1A): IEP PMID:27760517
- Tph2 (tryptophan hydroxylase 2): IEP PMID:36750928

Further genes annotated to more specific terms (30):
- Hmgb1 (high mobility group box 1)
- Igfbp7 (insulin-like growth factor binding protein 7)
- Ager (advanced glycosylation end product-specific receptor)
- Ntrk2 (neurotrophic receptor tyrosine kinase 2)
- Pik3cb (phosphatidylinositol-4,5-bisphosphate 3-kinase, catalytic subunit beta)
- Bax (BCL2 associated X, apoptosis regulator)
- Il1rn (interleukin 1 receptor antagonist)
- Gdnf (glial cell derived neurotrophic factor)
- Mapk1 (mitogen activated protein kinase 1)
- Mir320a (microRNA 320a)
- Bdnf (brain-derived neurotrophic factor)
- Nr3c2 (nuclear receptor subfamily 3, group C, member 2)
- Igf1 (insulin-like growth factor 1)
- Creb1 (cAMP responsive element binding protein 1)
- Ireb2 (iron responsive element binding protein 2)
- Akt1 (AKT serine/threonine kinase 1)
- Nr3c1 (nuclear receptor subfamily 3, group C, member 1)
- App (amyloid beta precursor protein)
- Tnf (tumor necrosis factor)
- Bcl2 (BCL2, apoptosis regulator)
- Agtr1a (angiotensin II receptor, type 1a)
- Tlr2 (toll-like receptor 2)
- Il1b (interleukin 1 beta)
- Ngf (nerve growth factor)
- Mapk3 (mitogen activated protein kinase 3)
- Bace1 (beta-secretase 1)
- Il6 (interleukin 6)
- Agtr1b (angiotensin II receptor, type 1b)
- Tlr4 (toll-like receptor 4)
- Casp3 (caspase 3)

Identifier: DOID:8645
Synonyms: delirium; Delirium of Mixed Origin; Mixed Origin Delirium; mixed origin deliriums; subacute deliriums
Parent terms: is a cognitive disorder; is a substance-induced psychosis; is a Confusion
Child terms with annotated genes: Postoperative Cognitive Dysfunction (30)
